Phenotype: protein oxidation
Species: Danio rerio
Database: ZFIN single-gene phenotypes, by affected structure or process
Description: The modification of a protein amino acid by oxidation.
Identifier: GO:0018158
Synonyms: protein amino acid oxidation
Parent terms: is a protein modification process
Aspect: biological process

Genes whose perturbation gives this phenotype (1):
- ryr1b (ryanodine receptor 1b (skeletal)): (increased occurrence) ryr1b<mi340/mi340> ZDB-PUB-120316-2
